microRNA set: RP2
Species: Homo sapiens
Database: miEAA, miRTarBase mature

microRNAs (9):
- hsa-miR-155-5p
- hsa-miR-181a-5p
- hsa-miR-181b-5p
- hsa-miR-181c-5p
- hsa-miR-181d-5p
- hsa-miR-21-5p
- hsa-miR-32-5p
- hsa-miR-92a-3p
- hsa-miR-92b-3p
